locomotory exploration behavior
Danio rerio, ZFIN single-gene phenotypes, by affected structure or process

The specific movement from place to place of an organism in response to a novel environment.

Identifier: GO:0035641
Parent terms: is a locomotory behavior; is a exploration behavior
Aspect: biological process

Genes whose perturbation gives this phenotype (17):
- fmr1 (fragile X messenger ribonucleoprotein 1): (process quality) fmr1<hu2787/hu2787> (AB) ZDB-PUB-140513-252
- slc18a2 (solute carrier family 18 member 2): (process quality) slc18a2<sus101/+> ZDB-PUB-160124-9; (process quality) slc18a2<sus100/+> ZDB-PUB-160124-9
- per1b (period circadian clock 1b): (increased process quality) per1b<sus001Tg/sus001Tg> ZDB-PUB-150213-3
- dyrk1aa (dual-specificity tyrosine-(Y)-phosphorylation regulated kinase 1A, a): (process quality) dyrk1aa<krb1/krb1> ZDB-PUB-171013-11
- nr3c1 (nuclear receptor subfamily 3, group C, member 1 (glucocorticoid receptor)): (decreased occurrence) nr3c1<s357/s357> ZDB-PUB-200403-131
- linc-epb41l4a (linc RNA epb41l4a): (process quality) linc-epb41l4a<zf3061/zf3061> (AB) ZDB-PUB-180228-7; (process quality) linc-epb41l4a<zf3060/zf3060> (AB) ZDB-PUB-180228-7
- pde4d (phosphodiesterase 4D, cAMP-specific): (increased process quality) pde4d<sa117/sa117> ZDB-PUB-150923-3
- tsc2 (TSC complex subunit 2): (decreased occurrence) tsc2<vu242/vu242> ZDB-PUB-200115-3
- grm8b (glutamate metabotropic receptor 8b): (decreased process quality) grm8b<wue103/wue103> ZDB-PUB-220701-2
- adgrl3.1 (adhesion G protein-coupled receptor L3.1): (process quality) adgrl3.1<zf3892/zf3892> ZDB-PUB-231003-58
- gja5b (gap junction protein, alpha 5b): (decreased process quality) gja5b<dtq270>; mn0164Gt/+ ZDB-PUB-161007-12
- cln8 (CLN8 transmembrane ER and ERGIC protein): (increased process quality) cln8<irc2/irc2> (AB) ZDB-PUB-250111-3
- rfc2 (replication factor C (activator 1) 2): (decreased occurrence) rfc2<ck179a/+> ZDB-PUB-241008-4
- oxtra (oxytocin receptor a): (increased occurrence) oxtra<wz16/wz16> ZDB-PUB-200229-14
- lpar3 (lysophosphatidic acid receptor 3): (decreased occurrence) lpar3<cy52/cy52> ZDB-PUB-200426-2
- setd5 (SET domain containing 5): (decreased process quality) setd5<zf3885/+> ZDB-PUB-230109-11
- cnr2 (cannabinoid receptor 2): (decreased occurrence) cnr2<upr1/upr1> (NHGRI-1) ZDB-PUB-190627-7
